Set: krt8
Organism: Homo sapiens
Source: Harmonizome dataset GeneRIF Biological Term Annotations
Set type: biological term
Association: gene-biological term associations from literature-supported statements describing functions of genes
Measurement: association by literature curation
keratin 8, type II. This gene is a member of the type II keratin family clustered on the long arm of chromosome 12. Type I and type II keratins heteropolymerize to form intermediate-sized filaments in the cytoplasm of epithelial cells. The product of this gene typically dimerizes with keratin 18 to form an intermediate filament in simple single-layered epithelial cells. This protein plays a role in maintaining cellular structural integrity and also functions in signal transduction and cellular differentiation. Mutations in this gene cause cryptogenic cirrhosis. Alternatively spliced transcript variants have been found for this gene. [provided by RefSeq, Jan 2012] (NCBI Entrez Gene Database, 3856)

Genes (4):
KRT19 PTP4A3 KRT18 KRT8
